metabolism
Homo sapiens, Harmonizome dataset GAD Gene-Disease Associations

disease cluster belonging to disease group metabolic (Genetic Association Database)

Set type: disease
Association: gene-disease associations curated from genetic association studies
Measurement: genetic association by data aggregation from genome-wide association and other genetic association studies

Genes (82):
ABO, ACE, ADAMTS16, ADAMTS6, AGAP1, AGXT2, AKR1C3, ALMS1, ARID1B, ATXN1, BICC1, CACNA1D, CFAP251, CHMP2B, CMIP, CYP4A11, DIP2A, DOCK7, DPP10, EGF, EIF2AK2, ELOVL2, FADS1, FUT2, G6PC2,
GCKR, GLS2, GPAA1, HOGA1, HPS5, ITCH, IVD, KLKB1, KSR2, LACTB, LAMB1, MTNR1B, MYO18B, NTN4, PDXDC1, PEBP4, PHF23, PHGDH, PKD2L1, PLA2G2F, PLEKHG1, PNPT1, POU1F1, PPID, PRICKLE1,
PTPRT, RASGRF1, REV3L, SCD5, SFMBT2, SH3PXD2A, SLC16A9, SLC1A4, SLC22A1, SLC22A4, SLC2A9, SLC6A20, SLC7A6, SLCO1B1, SLIT3, SNX29, SORCS3, SPRYD4, TBC1D22A, TEK, TFEB, TRIM4, UGT1A1, UGT1A10, UGT1A3,
UGT1A4, UGT1A5, UGT1A6, UGT1A7, UGT1A8, UGT1A9, UNC119B
